Drug-mediated inhibition of ERBB2 signaling
Rattus norvegicus, Reactome, Enrichment Map gene sets

Identifier: R-RNO-9652282.1
Note: members projected from human orthologs

Genes (3):
Cdc37, Erbb2, Hsp90aa1
